Organism: Homo sapiens
Source: miEAA, NPInter mature

microRNAs (6):
- hsa-miR-138-2-3p
- hsa-miR-124-3p
- hsa-miR-1252-5p
- hsa-miR-378a-5p
- hsa-miR-183-3p
- hsa-miR-506-3p

microRNA set: MXD4
